Nuclear receptor (ligand-dependent) transcription factors (NR)
Drosophila melanogaster, FlyBase gene groups

Identifier: FBgg0000362
Parent terms: subgroup of C4 zinc finger transcription factors (ZNC4)

Members (18):
dsf, EcR, Eip75B, Eip78C, ERR, ftz-f1, Hnf4, Hr3, Hr38, Hr39, Hr4, Hr51, Hr78, Hr83, Hr96, svp, tll, usp
